# VMRC-LCD

Organism: Homo sapiens
Source: Harmonizome dataset Klijn et al., Nat. Biotechnol., 2015 Cell Line Gene Expression Profiles
Set type: cell line
Association: gene-cell line associations by differential expression of gene across cell lines
Measurement: gene expression by RNA-seq

cell line derived from lung (Cancer Cell Line Encyclopedia)

High expression (1380):
KIDINS220, FAHD2A, LINC00342, ANKRD36C, CCNC, GRIK1, FBXL4, GPAT2, MLXIP, ID2, ID2-AS1, FAHD2CP, ZC3HAV1L, TTC39C, MMS22L, ASCC3, BOLA3-DT, MYG1, PDSS2, ANGEL1, SDHAF1, B4GALNT1, LRFN3, MAPK6, LOC728613,
SCN8A, PANX2, GTF3C2, HP11026, PSD, ZC2HC1C, SMG1, LARGE2, FBXL15, EIF3C, SLC35A4, TACC2, SLC26A10P, LRRC27, BAZ2A, GTF3C2-AS1, TGFB3, EARS2, ZFP62, NOLC1, FAM86JP, TRIM41, PTPRN, APC, CS,
BANP, IFT140, PSMD11, HERC1, RNASEH1-DT, COQ3, CAD, NSFL1C, RAB3B, TET3, POLR3E, NOP56, BIRC6, VIL1, SELENOI, GPR75, GBF1, SYNE4, CBX5, DIS3L, LOC283335, NANP, LOC399815, HDHD5, RNF44,
TRMT61B, STK32C, NABP2, GEMIN8P4, TCF12, GPR157, ZNF146, PDCD11, GABPB1, KMT2B, MAP1A, LOC90784, DCTN2, FGGY, NTHL1, ANKHD1-EIF4EBP3, SPRYD4, NECAP1, PDCD2L, RTN4IP1, SDHAP3, MRTFB, MBOAT2, E2F6, ANKHD1,
DDX1, GPI, SYT2, CACNA1H, ROM1, ANKRD52, ASXL2, TRIM9, HAUS5, PROSER3, SLC10A5, NUDT14, STARD7, UBR3, DNAJC14, WDR62, NBAS, LOC145837, TMEM131, NDUFAF4, MAML1, RRN3, DPY19L3, SNRPD1, NSF,
ATP5F1B, HMGB3, TIMCC, NPC1L1, TIMELESS, LARP4, ELOA, MAPK1, MBD6, LOC100507395, ABT1, POLR1A, HADHA, RAB40C, ZNF142, CNOT6, RPGRIP1L, MTCL3, PSMB2, ZBTB20, NUDT19, LCOR, R3HDM1, KPNA6, SNAPC5,
MRPS9, NEURL1, NRN1L, ANKEF1, CCDC57, RIMKLA, STK40, MAP3K4, CD99L2, MACF1, ALPK3, MAP3K2, TNFRSF25, SCLY, DDC, TPSG1, ZNF322, NAA25, CCDC154, RANBP2, COA7, RPS6KL1, ACP1, DCLRE1A, DICER1,
UBE2O, UBE2F-SCLY, USP18, POP1, SOX12, CHRD, CHRNB2, ZNF30, BTNL9, ANKRD39, RSAD1, SLC7A2, TFCP2, HIRA, APBB3, HSPD1, NXPE3, DTX3, DDX51, R3HDM2, RMND5B, PREPL, KHK, KIF26B, RAP1GAP2,
C2orf15, SFPQ, PTGES3, ACAP3, PFN2, FARS2, ZDHHC23, PLA2G12A, THAP4, PSME4, RCAN3, PA2G4, TRAPPC12, CEP85, SPATA17, CPE, ZNF346, PEX26, USP45, CDC23, ATF1, RPS6KC1, PLEKHG5, LOC100129046, TMED6,
URI1, RIC8B, ZNF609, ADGRF3, PIP4K2C, POLR2I, BTBD3, TMEM184A, TMED5, YWHAG, BOD1, SRPK1, YLPM1, TXLNA, POLR2D, LOC100652999, VWA5B2, MPP3, VPS33A, HARS2, LOC100287944, DRC1, MARCHF1, JPH3, RAB17,
FBXL22, ANKRD13B, ABCB6, FAM168B, ACACA, HSPA9, ZC3HAV1, ATP6V0E2-AS1, SRCIN1, FBXW7, ARHGEF10L, UBA2, MAP3K21, ATF7, WRAP73, ALKBH6, FBRSL1, MARS1, WDR88, KIF21A, ABCC5, SUOX, PARS2, FOXJ3, DRP2,
BAZ2B, PITHD1, USP3-AS1, UNC13B, MANEAL, RBM28, ELOA-AS1, HES6, FAM241B, PGAM5, AIRIM, LRIG3, CPLX1, ATG5, MEIOC, FASTKD1, VPS54, HSP90AB1, BEND3, TERT, ZNF507, KLB, PAM, MLLT11, USF2,
NUP205, EEF2K, CD24, PDCD6, RNF40, AGO1, LOC100129361, GPRIN1, RGS9BP, MARS2, TAMALIN, RFX7, SLC18A2, NRG4, DHX37, IKZF5, NOL10, RNF111, PPRC1, LDLRAD1, NOP16, FHAD1, RAB3GAP1, SEPHS2, SLC25A39,
CARNMT1, UBALD1, EYA3, KRTCAP3, TRAP1, LOC100127974, GLYR1, UBE4B, CNNM3, AHRR, ZBTB39, FLVCR1-DT, SERBP1, GLS2, ANAPC7, SFXN1, ZNF768, ASIP, MTMR1, TTC39A, TSTD3P, LOC100128288, KIF1B, IFT56, KDM1A,
DHX34, MTERF2, SCRN3, ETS2, DNAJC12, LOC100132287, ELAPOR1, NPLOC4, MNS1, KMT2D, ARFGEF3, FNIP2, SPIRE2, SMUG1, DFFA, GDF11, C10orf95, AMHR2, PBLD, ZBTB2, GPATCH3, PHOSPHO2, ARPP19, RNF187, PNPLA7,
SLC68A1, MYEF2, SNORD96A, DIP2B, MTERF4, PREB, CACNA1A, SMCO4, MICAL2, LINC00847, LOC100128130, FAM117B, SFXN4, RCC2, ANKRD17, LIG3, IWS1, HOOK1, UFL1, NCAPH, SLC26A1, LOC100131132, RBM20, LINC00662, DNALI1,
LIN52, ASB8, ACE, NINL, ANK2, PRKAR1B, PREP, C10orf95-AS1, TIAL1, CNST, LPIN1, VPS13C, MAPRE3, CIAO1, PUSL1, USP3, CGNL1, PSMD3, USP37, CCDC181, SMARCC2, HACE1, NUDC, CHD4, POP4,
CAMK2N2, BNIP1, SIMC1, MLH3, DLL4, PLAGL2, PDXDC1, FER1L5, TRIM52, POU2F1, ACTL10, SLC35D4, SLTM, XPO6, LCLAT1, USP34, CDKAL1, ECE2, BAG2, OAT, ZNF710, PCBP2, MARCHF6, PLEKHA1, CYB5R5,
URB2, SLC18B1, FAM219A, TAF5, SMIM8, NUDT3, PPP6R1, MAML3, EXO1, CMTR1, EPB41, LRRC37A6P, HADHB, ZC3H7A, DKC1, CELF3, SLC36A4, KAT2A, SNORD86, SDCBP2-AS1, PRRC2A, MYO7A, HNRNPAB, CNKSR3, ATXN7L3B,
THAP7-AS1, PSMB6, PIGS, RPS26, XPO5, TMEM121B, SOS1, DIPK1B, NUCLEOLIN, RAB3IP, PRADC1, IQCH-AS1, CBFA2T2, AOC3, TGFBRAP1, ZNF529, GDAP1, SMYD3, LRRC37A2, MARCHF9, SLC11A2, NXT1, CIAO2A, ZNF260, KRABD2,
IMMT, PEX5, MCRIP2, GUSBP2, PSMD1, GSE1, ZNF74, SMG7, SAFB2, UBFD1, MPHOSPH9, MCF2L2, OSBP, UBR4, SOAT2, NOCT, ATAD2B, DOP1B, AKR7L, BCKDHA, PPP3CA, IDS, MFN2, DGCR6, USP15,
OTUD3, PCLO, MAPK9, SNRNP200, SUPT7L, ABLIM1, MANEA, SUPT6H, SMYD5, ATG4D, LSM14A, KCTD12, ACVR1C, SLCO3A1, CORO7-PAM16, SLC4A8, MIAT, MIR3198-2, PRH1-PRR4, HOXC6, CAPNS1, LOC399491, LRRC49, WDCP, RUNDC1,
KLHL41, TBCB, MGA, STXBP4, THAP7, AOC2, SHTN1, HILPDA, MGAT4A, GLTPD2, ZBTB11-AS1, NKAIN1, ZNF689, DLGAP3, ATP6V1A, SLC39A5, C15orf61, BCAN, SFXN5, QTRT2, KIAA0319, GZF1, TSFM, ATP13A3, GSPT1,
LOC645405, MSL3B, SPR, MAP6D1, ANP32A, WDR33, PHF8, TMEM177, BMP8A, RAPGEF4, FTO-IT1, COMTD1, TFRC, ICE2, LRRC8B, ROCK1, MAZ, CEBPG, SERPINI1, GUSBP4, ESCO1, UFD1, TMEM186, RPH3AL, LOC100507033,
DNMT3A, HDAC1, ZSCAN12, BCS1L, PSTPIP1, NMT1, MAFG-AS1, NSD1, C5, CENPBD1P, LZTS3, CHML, IMP4, MEGF11, NOP2, RNF157-AS1, DDI2, ZP3, BCAT2, LOC100506985, ZNF513, HACD3, LOC100132731, ETNK1, MORC2,
CABYR, RGS12, ALG1L1P, ARMC5, LRRC74BNL, DNAJA3, IGF2BP1, MPHOSPH10, GUCY2C, TRIM39-RPP21, LZTR1, RABEP2, TUT4, FBXO41, CEBPZOS, BLMH, CYP27B1, TFCP2L1, CCNJ, EID1, SLC29A2, AAGAB, GGT1, NHEJ1, ABCF1,
SLC3A1, LOC100506922, EIF2B2, SVIP, QRSL1, SRFBP1, ODC1, PPM1G, TLE3, SRCAP, FGFR4, GMCL1, MGC27345, INO80, IKZF4, DLGAP4, ALMS1, MIR937, IQCH, NR1I3, DOCK6, LOC100294341, FAM24B-CUZD1, ABLIM2, ARL17A,
TPD52, HCFC1, OS9, SPAST, WDR25, MRPS34, GAPDHS, ESPL1, NAA60, RPL13P5, CLTCL1, CORO7, SLC25A33, AACS, BRSK2, PGAP1, NDUFA10, ABHD15, WNT9A, COG2, RASAL1, PAIP2, UBXN4, ATP6V0E2, POLR2M,
HNRNPA0, ATP2A2, LOC100134822, ALKBH2, WDR43, HPDL, RRM2, SCNN1A, ZNF778, NDUFS1, GCN1, EIPR1, ITSN2, CCDC159, METTL1, GPATCH1, MKRN1, AKR7A3, UBE2D2, HNF1A, SCMH1, DMAP1, FAAP100, DHDDS, DCTN5,
FAM53C, TEX19, RRP15, AKAP9, PGPEP1, IMPACT, LOC100335030, KIF16B, PAM16, TMEM198, IBA57, PRRC2C, FAHD2B, NCOA1, HNRNPR, POTEKP, NFS1, CASC3, DDX41, SLC5A4, TFAP4, SLC25A19, LOC100506314, ZFHX3, BBS4,
DAZAP2, FUBP1, DNPEP, WDR24, SLC4A11, PRR15L, DHX57, PPP2R2D, C6orf163, ZRANB1, TOMM40L, SMG1P3, MTMR7, MYL6B, ACTR1A, SFXN2, PARP16, ZNF76, MAPK12, BSCL2, LYSMD2, UNKL, F12, HSPA4L, TAF11,
SPAG17, VAV2, MAP7, CCDC87, LOC100506136, FKBPL, C22orf39, SZRD1, SKOR1, ISCA1, ECSIT, POLR1B, TMEM52, MALINC1, ASPRV1, TRAF5, HSD17B14, DPY30, SLC5A6, CGN, DENND4A, GPN1, ERI3, CDC14A, UCK2,
NPRL3, POLE, PNISR, ZNF652, ADGRV1, NRCAM, NAPB, LRBA, PGM5P2, UQCRFS1, RPTOR, SYNRG, SNORD103B, CNOT9, SPDYA, MCAT, GUSBP1, DSTNP2, UBE3D, DIP2C, PELI2, THUMPD2, AURKAP1, SNTB1, SNORD16,
SLC19A2, PDE4C, ABHD3, RBM19, SNX29, RPL7L1, WHRN, RUNDC3B, WNT10B, RNF157, PPP1CB, ZSWIM5, NLN, CSNK1G1, THAP3, FBXL14, SLC29A4, SETD1A, LARP1, BSN, PAIP2B, HEATR5B, TIGD4, KDM3B, RADX,
QPRT, HSD17B7, GPR179, PTCH2, CBX6, EPHA10, TTC27, ZNF664, AARS2, MIR3658, ZNF302, LOC644794, EIF2B4, PPT2, RUNDC3A, GNAO1, DNAJC27, CDC45, CEP152, EIF3CL, MX2, BICDL1, METTL8, KCNIP2, HS2ST1,
ZNF518A, SCG5, DCTPP1, VPS25, MAPK13, BRD8, DAGLA, KLHL3, PDCD5, USP20, CAMK2B, MAPK8IP2, PLB1, PUS7L, GAREM2, XPO7, ANKRD36BP1, FAM222A, FTH1P3, SLC9A3-OT1, AGO3, UTP20, PSMD14, UBN2, LINC00339,
IRF2BP1, SCAMP5, SLC4A1AP, CYB5D1, NNT-AS1, ELAPOR2, FBXO21, CAMKK2, TTLL4, KANSL3, STX1A, HSP90AB3P, USP7, RNASEH1, CRKL, APTR, TOMM70, TPCN1, SYN1, USP5, UNC79, MTHFD2, ACTR3B, LOC100287042, BCL9,
SERGEF, SNAI3, ICA1, NAIP, CPEB3, NHLRC2, LOC100506469, MIR3605, LOC100506730, LPCAT1, RPP21, SLC12A7, CHD7, VARS1, INTS10, LOC100507547, BTBD9, OSBPL9, SOCS7, SLFNL1-AS1, RPLP0P2, SLC25A12, FAAH, FRMD3, C1orf122,
RELL2, STRAP, YRDC, CACUL1, TMEM18, CSNK2A1, YDJC, DNAJC11, NEB, TAS2R20, FASN, IFRD1, POLR3B, SNAP47, TUBA4A, TRIT1, PLCXD2, PEG10, POU6F1, SNORD88B, CHAF1B, DYRK2, MEAF6, MTRFR, MRPL19,
GALK2, EMC10, LSG1, TMED8, CPEB4, MRPS5, ABHD18, ABCC2, ARHGAP33, SLC24A5, FASTKD5, ZNF764, DTNB, MLST8, KMT2C, MAPKAPK5-AS1, PIPOX, NARF, IFT172, NEURL4, MIR3682, EXOC3, XRCC2, DNAJC6, REPIN1,
CNNM2, RAVER2, KCNQ4, MVK, KPNB1, BPTF, FAM222B, CEP126, CENPO, PODXL2, MTOR, MINK1, TFDP2, KTI12, CASZ1, LINC01128, MIR1178, FOXK2, DPH1, NNT, UNC13A, MMACHC, PI4KA, TRIP13, DDX55,
ZWILCH, KPNA1, TIGD1, C19orf47, ARF2P, BSDC1, PHOSPHO2-KLHL23, RTKN, MRPS18B, DLL3, MATK, TAS2R68P, STXBP5L, RCC1, CBS, EME2, ACTR3C, EDRF1, LSM10, BDP1, CAMKK1, GEMIN5, PLEKHM3, CDK12, HIC2,
CACNB2, EIF2B1, USP13, RXYLT1, LARP1B, NPIPB3, EP400, SART3, RTL8B, MTRES1, CCDC28B, KLHL23, MFHAS1, HECTD4, NCBP2AS2, ANG, NDUFAF6, WDR12, MIB1, FBXO36, GCA, GIT1, MED23, GOSR1, CILK1,
BOLA2B, PCBD1, ZNF337, MIGA1, SNURF, MRPS26, MATN1-AS1, RACK1, DIS3L2, ECHDC1, CEP350, FAAP24, NSUN2, DUSP2, SNRPN, CNOT11, WDR35, TRPM7, AKIRIN1, CDIP1, KSR1, DOP1A, SLC67A2, KCNIP2-AS1, CFAP210,
SLC8A2, LOC100506804, MYO1H, MON2, GNG4, MTUS1, BCAS3, GIGYF2, ADGRG1, CTC1, KICS2, ATP6V0A1, MDH2, LOC284600, C1orf216, THAP8, MKS1, HTATSF1P2, MIF-AS1, RTN4RL2, MAPK8IP1, PCBP1-AS1, SYT7, PDZD8, MYCL,
TMEM131L, ZBTB12, GRAMD2A, FLVCR1, RNASE4, TSSK2, CERK, HCG11, SNX11, XPO1, SLC61A1, CATSPER2, POLR2A, RIOX2, NAA50, ESS2, ZC3H10, NAXE, SCAMP1, TMCC1, ZNF740, GABARAPL1, GMDS, TTC3, MDC1,
LOC730101, FSD1L, ACLY, RO60, ZBTB32, MRPL30, FAM227A, PSMF1, BRD2, PPAT, ZKSCAN2, ST7-OT3, NRSN2, PA2G4P4, KCNMB3, MIF, LOC100130027, GGA2, TNKS, CYP3A5, FBXO25, DFFB, HINT3, TLR9, MED20,
GCLC, ARL6, RNF41, SLC29A1, EFCAB5, ZCCHC14, SAMD4B, RBBP8, CDC34, ENO1-AS1, ARIH1, EHMT2, SORD, SHMT2, EEF1AKMT3, RAN, HTT, DPH2, MAP2, PHACTR4, ZNF511, GPATCH2L, KCNH2, AHCY, ZMYND12,
CDK4, SCARNA12, PRR14L, JAG2, LRRC73, H2BC15, PSMG1, PHF14, GNB1L, SBK1, ANKRD6, DHX9, STAMBPL1, TLCD1, SRPRB, KNOP1, CCDC40, DMXL2, PSD3, LDB1, AREL1, ZZZ3, MIR1306, GFPT1, SAP130,
LOC728752, TRIM68, ACVR2A, LRRC47, SOX13, TRMT11, CLN6, EGF, PELP1, ZNF598, TSNARE1, PRRT1, PRR3, MNT, BID, DLST, HNRNPH1, SINHCAF, ICE1, COPS7B, KCTD13, FAF2, LOC100653061, PARP6, GARRE1,
TRMT44, ENAH, TBCE, SSC4D, ACBD7, RSL1D1, HSD11B2, ALOX12B, LOC643072, HSPA1B, MEIS1, GARIN5A, CNOT7, KLHL42, ATF2, ERAL1, ARHGAP39, GRAMD1A, WBP11, LOC100128105, HIF1AN, DGCR2, USP2, TSPAN12, LINC00926,
CTPS1, TMEM151B, SLIT1, C12orf43, WDR55, KLHL11, BLOC1S2, SYMPK, HELB, TUBGCP4, LOC100507373, SCG2, RBM42, AGO2, AIFM1, SESTD1, BRPF3, E2F2, LRRC61, VCF1, TMEM44-AS1, SMC3, EIF3A, SDHB, SNORD110,
SPTBN4, SRRM2, SLC16A1-AS1, CLTC, ZNF124, ANAPC5, MASP2, C20orf144, METTL21A, DYNC1H1, SLC9B2, U2AF1L4, CAMK2D, LOC100130219, RAB35, LAMA2, ZNF850, ARVCF, GTF3C1, SEC63, PGP, IRAK1, PUS7, FLAD1, PLCD4,
SMARCA4, LEO1, SPRN, C19orf12, ZC3H8, GNG13, SMA4, XTBD1, CHRM4, FLJ22184, PM20D2, MRAS, VCP, PI4KAP2, ENTPD1, AHCTF1, RPP25, TRIM38, STON2, RANBP1, PPM1E, PIAS1, PTCD1, SNRNP25, TSC2,
CAMSAP3, ADGRL1, SMAD9, GPR162, TRIM39, ME1, RUFY3, ANKRD23, SYDE2, HARS1, CRHR1, CLN8, MDN1, FAM167A, INPPL1, ENO4, CHCHD6, PKD1L1, TMEM147, PDZD4, SP140L, TEX9, ZNF181, TTC21B, C6orf136,
FAHD1, DLG2, ZHX1, AUNIP, CEP104

Low expression (235):
UBAC2, IPO5, TPT1, STK24, C8orf58, YWHAB, ARL8A, TADA3, SNORA31, CCDC15, PSMG2, PLGRKT, COMMD6, TDRD3, SNRK, MYL12B, TMSB10, MTMR14, GINM1, MYL12A, ACTR8, TICAM1, PCMT1, SNX21, GNAI2,
RIGI, ZNF816, SAP18, USP4, CLDN20, CCT6B, CCDC174, KDSR, C3orf18, ARL8B, MCUB, BRK1, OSER1, ZNF699, MIR7-1, FOXO3, MAT2B, DOCK9, SERINC5, SLC12A4, LAMP2, ZNF20, HEMK1, PSTPIP2, DGKA,
ALKBH3, LOC100288842, ZNF554, LOC100506476, ZNF816-ZNF321P, ARPC4-TTLL3, TMA7, SFT2D1, EDEM1, DHRS1, DLEC1, DNTTIP1, ACAA1, STS, THUMPD3, FGD5-AS1, TRANK1, LAMP1, ATP5PF, RHOA, UBA3, FAM111A, MKRN2, RAB12, STT3A,
RBM26-AS1, RSPH3, LOC100506325, KDM4D, ATG7, ZNF321P, CHSY1, SERINC3, IER3IP1, PJA2, LSM3, TMEM218, IFT52, IQGAP1, RPL32, CAPN1, PPP1R36, ZNF625-ZNF20, TRAM1, FYRD1, QARS, CYTH1, SEC61G, TM9SF2, CHAD,
DPM1, ARF4, TMF1, SUPT20H, MYC, TAB2, METTL6, SEC23A, ITM2B, APEH, USP16, SWAP70, N4BP2L2, LRRFIP2, BTD, HEMK2, TMEM43, MRPL39, CFAP298, RAB5A, RALBP1, FBXO4, ARHGEF37, CA13, PDCD6IP,
ARHGAP42, ZNF362, INAFM1, STK4, LINC01588, ACOX3, CIMIP7, ZNF433, ZDHHC3, SEC13, EFNA4, MAPKAPK2, MTM1, TP53RK, STIMATE, NAGS, LOC729603, ITPKB, RPL15, TMEM107, CASTOR1, NUDT12, INTS6, CARNS1, SERPINE3,
LTK, CHAMP1, UBLCP1, SMAD2, TRNT1, LOC100507283, ARPC4, SERINC1, ERAP1, GABPA, AIP, SUMF1, SLC44A2, RBM5, SPTLC2, CFAP221, PCIF1, RWDD3, TPM4, ETHE1, LY6G5C, MORF4L2-AS1, RAET1G, MIR4426, HMGB1,
CAND2, LCAT, H3C2, NDUFV2, PIK3C3, RAF1, TRIP10, HDAC7, USP27X, ACOT8, RPL36A-HNRNPH2, SNORD54, CMTM6, INO80C, MICU2, ADGRE5, LOC401052, SLC22A20P, GNE, NXT2, ZNF763, TSPAN14, STX16-NPEPL1, CASP7, KATNA1,
PLEKHN1, ALDH16A1, THUMPD3-AS1, TNRC18, SHMT1, NR1H2, SPCS1, ZNF611, PPP1CA, ZNF836, ARPC5, ZNF114, TEX264, SS18, MDGA1, CCT8, STAT6, AK3, USP27X-DT, SNX9, MEX3C, WFDC3, MRPS31, RPS25, TWSG1,
MYD88, GRIN3B, VGLL4, IKBKE-AS1, THSD1, KDELR3, SCYL1, SAMD14, SAT2, PSMD6
